Organism: Homo sapiens
Source: miEAA, NPInter mature

microRNAs (1):
hsa-miR-491-3p

microRNA set: NONHSAG011251
